Craniopharyngioma
Homo sapiens, Harmonizome dataset DISEASES Text-mining Gene-Disease Association Evidence Scores 2025

Set type: disease
Association: gene-disease associations from automated text-mining of biomedical literature
Measurement: association by text-mining

Genes (252):
POMC PRL BRAF CTNNB1 AVP IGF1 PROP1 TBX19 GH1 HESX1 GH2 SHH TRH CSH1 GHRH CSH2 INS KIAA1549 OXT ESX1 POU1F1 LEP GHRL SYP LHX3
NF1 IGFBP3 SST IDH1 TP53 SMARCB1 GHR MC4R LHX4 GFAP EGFR SOX2 NKX2-1 GNRH1 USP8 CRH FAM131B HCRT GCG AGRP IFNA2 IFNA16 IFNA10 IFNA21 IFNA14
IFNA7 IFNA6 IFNA8 IFNA5 IFNA13 IFNA4 IFNA17 IFNA1 MGMT H3-3A RPH3A NR5A1 AIP PTCH1 USP48 PYY SIM1 CDKN2A NF2 NPY KRT7 AFP GPR101 KRT8 GHSR
ATRX CD274 GFRA2 LEPR IL6 IDH2 MEN1 PIK3CA AKT1 AXIN2 SOX9 WDR89 PDGFRA CD276 CD68 LEF1 TSHB GHRHR GNAS FSHB RELA ODAM H3-3B RNF130 ENAM
CHGA MYCN BMP4 CD1A SSTR2 CD1B H3C3 CD34 FGFR1 CTLA4 CD1E MAP2K1 CABLES1 GLI2 KRT20 CDKN1B PITX1 MYC ENO2 KBTBD4 SMARCA4 GLI1 KRT5 MTOR SSTR5
ADAMDEC1 POU5F1 PIK3CG TGFB1 FGF8 EWSR1 H3C6 MCM6 GFRA3 SOX3 ALB PIK3CD TERT PIK3CB PRKAR1A COL8A1 CDH1 PROM1 H3C2 PTEN FDCSP CD1C RAX GNRHR WNT4
KISS1 MMP20 HNF4A EGF PCSK1 OLIG2 CD1D OTX2 CD207 CRP H3C12 ERBB2 FGF4 RIMS1 FSCN1 CXCL1 CD8A S100A2 SUFU ACVR1 MC3R RTRAF AMELX FGF10 NTSR1
COL6A2 PDCD1 NRAS CARTPT HIF1A CD99L2 HSD11B1 COL6A3 S100B PITX2 TRAF7 CD44 CXCL12 IGSF1 WNT5A NCAM1 MYBL1 CRYM ANOS1 IGF2 YAP1 GLI3 FGF18 LGALS3 FGF3
KRT19 CLCN6 FGF9 GAN VIT ALK CD99 NES AXIN1 MMP12 CDKN1A GLP1R SIRAL1 PXDNL PXDN CXCR4 ALPP RET AMER3 FGF20 BCL2 FGF17 STAT3 CLDN1 QKI
TBC1D32 SRGAP3 SHBG NAB2 TNF KRAS MMP9 FGF6 FOXR2 KRT14 ESR1 ARAF KRT13 FGF22 FGF16 GPT IGF1R IGFBP1 FGF5 ATRNL1 EPCAM CCND1 CD4 TMSB4X IL1A
IFNG CDK4
